establishment of sister chromatid cohesion (GO:0034085)
Mus musculus, miEAA, GO Annotations indirect mature

microRNAs (14):
- mmu-miR-212-5p
- mmu-miR-295-3p
- mmu-miR-302d-3p
- mmu-miR-294-3p
- mmu-miR-105
- mmu-miR-302b-3p
- mmu-miR-412-3p
- mmu-miR-291a-3p
- mmu-miR-1896
- mmu-miR-3105-3p
- mmu-miR-684
- mmu-miR-302a-3p
- mmu-miR-1983
- mmu-miR-5101
